# positive regulation of septation initiation signaling

Organism: Schizosaccharomyces pombe
Source: Gene Ontology annotations
Aspect: biological process
Evidence codes: IGI genetic interaction; IMP mutant phenotype

Any process that activates or increases the frequency, rate or extent of septation initiation signaling.

Genes annotated directly (5):
- clp1 (Cdc14 family protein phosphatase Clp1): involved in, IGI with cdc16 PMID:15265986
- etd1 (Spg1-binding protein Etd1): involved in, IMP PMID:19736319
- cdc2 (cyclin-dependent protein kinase Cdk1/Cdc2): involved in, IMP PMID:24920823
- plo1 (Polo kinase Plo1): involved in, IMP PMID:11250892; IMP PMID:24920823
- sid4 (SIN component scaffold protein Sid4): involved in, IMP PMID:21131906

Identifier: GO:0031031
Synonyms: positive regulation of septation initiation network; positive regulation of septation initiation signalling; up regulation of septation initiation signaling; up-regulation of septation initiation signaling; upregulation of septation initiation signaling
Parent terms: is a regulation of septation initiation signaling; is a positive regulation of small GTPase mediated signal transduction
Regulates: positively regulates septation initiation signaling
